Organism: Homo sapiens
Source: HGNC gene groups

Members (17):
- EXO1 (exonuclease 1)
- TREX1 (three prime repair exonuclease 1)
- EXO5 (exonuclease 5)
- REXO1 (RNA exonuclease 1 homolog)
- WRN (WRN RecQ like helicase)
- ISG20 (interferon stimulated exonuclease gene 20)
- ERI1 (exoribonuclease 1)
- TREX2 (three prime repair exonuclease 2)
- ERI3 (ERI1 exoribonuclease family member 3)
- ERI2 (ERI1 exoribonuclease family member 2)
- MYG1 (MYG1 exonuclease)
- REXO2 (RNA exonuclease 2)
- MGME1 (mitochondrial genome maintenance exonuclease 1)
- REXO4 (RNA exonuclease 4)
- PAN2 (poly(A) specific ribonuclease subunit PAN2)
- ISG20L2 (interferon stimulated exonuclease gene 20 like 2)
- AEN (apoptosis enhancing nuclease)

Gene group: Exonucleases
Enzyme that degrades DNA or RNA by progressively splitting off single nucleotides from one end of the chain.
Identifier: HGNC group 544
